# Carney-Stratakis syndrome

Organism: Homo sapiens
Source: Rat Genome Database disease ontology annotations
Evidence codes: EXP inferred from experiment; IAGP association of genotype and phenotype

A syndrome that is characterized by the presence of multicentric paragangliomas and multifocal gastrointestinal stromal sarcoma tumors.

Genes annotated directly (7):
- C11orf52 (chromosome 11 open reading frame 52): IAGP from ClinVar PMID:28492532
- LOC126861339: IAGP from ClinVar PMID:28492532
- MIR34B (microRNA 34b): IAGP from ClinVar PMID:28492532
- MIR34C (microRNA 34c): IAGP from ClinVar PMID:28492532
- SDHB (succinate dehydrogenase complex iron sulfur subunit B): EXP from CTD; IAGP from OMIM; IAGP from ClinVar PMID:11404820; 15 more
- SDHC (succinate dehydrogenase complex subunit C): EXP from CTD; IAGP from OMIM; IAGP from ClinVar PMID:17898811; 1 more
- SDHD (succinate dehydrogenase complex subunit D): EXP from CTD; IAGP from OMIM; IAGP from ClinVar PMID:10657297; 35 more

Identifier: DOID:0080533
Synonyms: Carney dyad; gist-paraganglioma dyad; paraganglioma and gastric stromal sarcoma; paraganglioma and gastric stromal sarcoma syndrome; paraganglioma and gastrointestinal stromal tumor
Parent terms: is a autosomal dominant disease; is a paraganglioma; is a syndrome; is a gastrointestinal stromal tumor
